# lipid droplet organization

Organism: Arabidopsis thaliana
Source: Gene Ontology annotations
Aspect: biological process
Evidence codes: IBA biological aspect of ancestor; IDA direct assay; IMP mutant phenotype

A process that is carried out at the cellular level which results in the assembly, arrangement of constituent parts, or disassembly of a lipid particle.

Genes annotated directly (9):
- AT1G29760 (Putative adipose-regulatory protein (Seipin)): acts upstream of or within, IMP PMID:26362606 | involved in, IMP PMID:26362606; IBA
- AT1G67360 (Rubber elongation factor protein (REF)): acts upstream of or within, IMP PMID:26903535 | involved in, IBA
- AT2G34380 (Putative adipose-regulatory protein (Seipin)): acts upstream of or within, IMP PMID:26362606 | involved in, IMP PMID:26362606; IBA
- AT2G47780 (Rubber elongation factor protein (REF)): acts upstream of or within, IMP PMID:26903535 | involved in, IBA
- AT3G05500 (Rubber elongation factor protein (REF)): acts upstream of or within, IMP PMID:26903535 | involved in, IBA
- AT5G16460 (Putative adipose-regulatory protein (Seipin)): acts upstream of or within, IMP PMID:26362606 | involved in, IMP PMID:26362606; IBA
- ATS1: acts upstream of or within, IDA PMID:19220478
- DGAT2 (diacylglycerol acyltransferase family): acts upstream of or within, IDA PMID:24663078
- GPT1 (glucose 6-phosphate/phosphate translocator 1): acts upstream of or within, IMP PMID:15722468

Further genes annotated to more specific terms (6):
LPAT2, CDS2, AT4G10790, AT4G26770, CDS1, AT5G16550

Identifier: GO:0034389
Synonyms: adiposome organization; lipid body organization; lipid particle organisation; lipid particle organization
Parent terms: is a organelle organization
Child terms with annotated genes: lipid droplet formation (8); lipid droplet disassembly (1)
